GO term: photosystem II assembly
Species: Arabidopsis thaliana
Database: Gene Ontology annotations
Description: The aggregation, arrangement and bonding together of a set of components to form a photosystem II complex on the thylakoid membrane. The photosystem II complex consists of at least 20 polypeptides and around 80 cofactors in most organisms.
Identifier: GO:0010207
Parent terms: is a protein-containing complex assembly; part of photosynthesis, light reaction
Child terms with annotated genes: photosystem II oxygen evolving complex assembly (3)
Aspect: biological process
Evidence codes: IBA biological aspect of ancestor; IDA direct assay; IEA electronic annotation; IMP mutant phenotype; TAS traceable author statement

Genes annotated directly (28):
- LPA19 (photosystem II 11 kDa protein-like protein): acts upstream of or within, IMP PMID:20444695 | involved in, IEA; IBA
- HCF173 (high chlorophyll fluorescence phenotype 173): acts upstream of or within, IMP PMID:17435084 | involved in, IMP PMID:17435084; IMP PMID:23027666; IBA
- AT3G60370 (FKBP-like peptidyl-prolyl cis-trans isomerase family protein): acts upstream of or within, IMP PMID:16894144 | involved in, IBA
- HCF136 (photosystem II stability/assembly factor, chloroplast (HCF136)): involved in, IBA
- AT1G71500 (Rieske (2Fe-2S) domain-containing protein): acts upstream of or within, IMP PMID:25511433
- psbB (photosystem II 47 kDa protein): acts upstream of or within, IMP PMID:11549768
- PSB29 (photosystem II reaction center PSB29 protein): acts upstream of or within, TAS PMID:16155179 | involved in, IEA
- PAM68 (PAM68-like protein (DUF3464)): acts upstream of or within, IMP PMID:20923938
- CYP38 (cyclophilin 38): acts upstream of or within, IMP PMID:17909185
- ENH1 (rubredoxin family protein): involved in, IBA
- AT3G22690 (LOW protein: PPR containing-like protein): acts upstream of or within, IDA PMID:19054358
- HCF243 (Serine/Threonine-kinase pakA-like protein): acts upstream of or within, IMP PMID:21862668
- HCF244 (NAD(P)-binding Rossmann-fold superfamily protein): acts upstream of or within, IMP PMID:23027666 | involved in, IBA
- PSBO2 (photosystem II subunit O-2): acts upstream of or within, IMP PMID:15722336 | involved in, IEA; IBA
- EGY1 (Peptidase M50 family protein): acts upstream of or within, IMP PMID:15659096
- PSBO1 (PS II oxygen-evolving complex 1): acts upstream of or within, IMP PMID:15722336 | involved in, IEA; IBA
- AT3G46610 (Pentatricopeptide repeat (PPR-like) superfamily protein): acts upstream of or within, IMP PMID:30844105 | involved in, IMP PMID:29891689; IBA
- OHP (one helix protein): acts upstream of or within, IMP PMID:30397023 | involved in, IMP PMID:29438089
- OHP2 (one-helix protein 2): acts upstream of or within, IMP PMID:30397023
- AT1G54500 (Rubredoxin-like superfamily protein): acts upstream of or within, IDA PMID:23900844; IMP PMID:23900844
- APE1 (acclimation of photosynthesis to environment): acts upstream of or within, IMP PMID:41408650
- AT4G37230 (Photosystem II manganese-stabilising protein (PsbO) family): involved in, IEA
- LTO1 (NAD(P)H dehydrogenase (quinone)s): acts upstream of or within, IMP PMID:22209765 | involved in, IBA
- SIGE (sigma factor E): involved in, IMP PMID:14976253
- ZKT (protein containing PDZ domain, a K-box domain, and a TPR region): involved in, IDA PMID:25587003; IBA
- LHCB5 (light harvesting complex of photosystem II 5): acts upstream of or within, IMP PMID:25605904
- AT5G35100 (Cyclophilin-like peptidyl-prolyl cis-trans isomerase family protein): acts upstream of or within, IMP PMID:35199452
- PSB27 (photosystem II family protein): involved in, IEA; IBA

Further genes annotated to more specific terms (3):
PSBR, LPA1, AT1G64150
